ZNF736 (zinc finger protein 736)
Homo sapiens, ChEA3 tissue library, cervix

Content: genes co-expressed with the factor in samples of this tissue

Co-expressed genes (300):
SYNJ2BP-COX16, HDX, ZNF718, APOBEC3F, PIP4P2, TTC6, IDS, MOCS1, AC112198.1, GPAA1P2, ZNF256, CTNNBIP1, ZNF415, ZNF625, P2RY1, SPOPL, ANKRD6, SH3BP1, FOXA2, ANO1, IL36RN, MALL, SCEL, LAT, PRSS3,
ARAP2, CDC42EP3, TUBBP5, CARD11, CREB1, LRRC8B, SLC8A1, MTURN, STX6, C21orf91, ROCK1P1, COCH, RCAN3, RP5-1099D15.1, ZNF32, OGFRL1, AC027612.6, IGHGP, ERICH2, IVL, ROCK1, TET1, NDP, FABP5P7, GPR15LG,
GASK1B, HOXB2, OR14A2, UCHL3, RP11-497H16.7, GJB4, TMEM265, PLD5, LL22NC03-80A10.6, PCDHA12, CTTNBP2NL, ABTB3, ZNF569, ZNF845, CHFR, MDP1, OVOL1, CC2D2B, EHHADH, SLC16A12, EPB41L5, NSFL1C, ZNF91, ZNF137P, C3orf38,
HLA-DQB2, MAL2, RNF2, HOXB4, RAB18, RP11-611L7.2, RHEX, MAP9, KIAA0040, DAAM2, RP11-89K11.1, PLVAP, STARD5, FREM1, MAL, PIK3R6, SCN9A, SMIM8, BMS1P3, CLCA4, AKTIP, CSNK2A3, YTHDF3, ZFP90, ZNF702P,
PCGF3, SPTLC1P1, NLRP3P1, ZNF22, CALHM6, CERS6, ETNK2, GJB6, SBSN, RP11-794P6.2, FGF11, CR848007.2, TBC1D14, NCK2, RP11-204M4.2, KCNC2, XYLT1, ZNF525, SAA1, CRADD, SUGT1, RP11-248C1.3, FRMD4A, AC098826.5, TP53TG3D,
CCM2L, SAA2, TMF1, ANKRD20A1, GPN1, SCN3A, MEF2C, TMEM191A, CSNK1A1, ANO5, RP4-614O4.11, RP11-1223D19.2, ZFP92, THSD1, HOXA9, TCAF2P1, MYADM, SSPN, CD27, ADIRF, THSD7A, RP11-255H23.2, ZNF43, SMIM26, ZCCHC18,
FLG, RP11-453E17.3, CNN1, SCAMP1, RNASE4, FAM90A26, MOB1A, OR1H1P, FAM91A1, RP11-697N18.3, ZNF404, AC244489.1, NPIPA8, MBL1P, C10orf143, TPTE2P1, HDAC9, RP13-512J5.1, CAPN5, MAX, ZNF761, SENP8, ZRANB1, HSD3BP5, HNRNPA1P62,
CYP4F12, UGT2B7, RPL23AP49, SLIT3, PABPC1P4, THBS4, REP15, RP11-402P6.9, FAM90A1, DDIT4L, RP11-166B2.1, RAI2, LCE3D, APBA1, PODN, KIZ, TRIL, TEX21P, CLVS2, CLSTN2, GLUD2, ZNF140, RAMP2, ASXL3, CTD-2666L21.1,
AC092835.2, RNF185, PRKG1, ZNF649, RASA4DP, LDB2, NOS2, PRICKLE2, RP11-403I13.4, RP11-611O2.3, CILP, NCOR1P1, TMEM128, GATM, IQUB, ADH1A, RP11-434D12.1, UBE2Q2, ABCB4, LMOD1, SEC16B, NEFL, MFAP3L, HSD3BP4, RP11-475I24.9,
TNNI3K, CA3, IQSEC3, MRPS31P4, CYP4F25P, AC093724.2, CAPN3, KRT2, LMCD1, ERLEC1P1, TRPV2, RP11-848P1.9, RP11-266K4.1, DNAJB13, NT5C1B, FXYD6, RGS5, ADAMTS19, PABPC5, RIMBP2, SMIM10L2A, TPTE2P5, SLC1A7, RP11-903H12.5, FTCDNL1,
PTCHD3P1, PGR, ZCCHC12, ADGRF5, RP11-748H22.1, RP11-211N8.3, RP11-1277A3.2, DES, CH17-13I23.3, GDF7, RP1-274L7.4, CLCA3P, UBE2L4, ZNF608, ANKRD20A11P, FIGNL2, CSNK1G1, CRISP3, ENPP7P5, RP11-478C6.2, BAALC, IGKV2D-28, RP11-262H14.11, RRN3P2, IGSF22,
PLA2G4E, RP11-301M17.1, MUCL3, ARSL, RAET1L, ZNF28, ACTG2, OR10AB1P, SMIM10L2B, TSSK1B, UBE2Q2P16, ST13P20, TPBGL, RP11-17M15.2, TEX26, FRG1HP, RP11-795F19.5, BBOF1, RP11-1223D19.1, IGKJ3, SYT14P1, ALDH3B2, TPTE2P6, ZNF729, MYCL
